# carnitine biosynthetic process

Organism: Saccharomyces cerevisiae S288C
Source: Gene Ontology annotations
Aspect: biological process
Evidence codes: IBA biological aspect of ancestor

The chemical reactions and pathways resulting in the formation of carnitine (hydroxy-trimethyl aminobutyric acid), a compound that participates in the transfer of acyl groups across the inner mitochondrial membrane.

Genes annotated directly (1):
- AIM17 (Aim17p): involved in, IBA

Identifier: GO:0045329
Synonyms: carnitine anabolism; carnitine biosynthesis; carnitine formation; carnitine synthesis; vitamin Bt biosynthesis; vitamin Bt biosynthetic process
Parent terms: is a amino-acid betaine biosynthetic process; is a carnitine metabolic process
